Organism: Rattus norvegicus
Source: Rat Genome Database disease ontology annotations
Evidence codes: ISO sequence orthology

Genes annotated directly (71):
- Arid2 (AT-rich interaction domain 2): ISO from ClinVar PMID:25741868
- Arv1 (ARV1 fatty acid homeostasis modulator): ISO from ClinVar PMID:25741868
- Atp1a3 (ATPase Na+/K+ transporting subunit alpha 3): ISO from ClinVar PMID:15260953
- Atp8a2 (ATPase phospholipid transporting 8A2): ISO from ClinVar PMID:25741868
- Brsk2 (BR serine/threonine kinase 2): ISO from ClinVar PMID:25741868
- Cacna1a (calcium voltage-gated channel subunit alpha1 A): ISO from ClinVar PMID:10987655
- Cdh23 (cadherin-related 23): ISO from ClinVar PMID:18429043
- Chd3 (chromodomain helicase DNA binding protein 3): ISO from ClinVar PMID:25741868
- Chd7 (chromodomain helicase DNA binding protein 7): ISO from ClinVar PMID:17684005
- Clcn3 (Cl-/H+ antiporter 3): ISO from ClinVar PMID:25741868
- Col12a1 (collagen type XII alpha 1 chain): ISO from ClinVar PMID:16199547
- Crebbp (CREB binding lysine acetyltransferase): ISO from ClinVar PMID:25741868
- Creld1 (CRELD disulfide isomerase 1): ISO from ClinVar PMID:25741868
- Cul4b (cullin 4B): ISO from ClinVar PMID:10978355
- Ddx3x (DEAD-box helicase 3, X-linked): ISO from ClinVar PMID:12535527
- Depdc5 (DEP domain containing 5, GATOR1 subcomplex subunit): ISO from ClinVar PMID:25741868
- Dyrk1a (dual specificity tyrosine phosphorylation regulated kinase 1A): ISO from ClinVar PMID:25741868
- Ehmt1 (euchromatic histone lysine methyltransferase 1): ISO from ClinVar PMID:25741868
- Fat4 (FAT atypical cadherin 4): ISO from ClinVar PMID:25741868
- Fgfr2 (fibroblast growth factor receptor 2): ISO from ClinVar PMID:10067911
- Foxp1 (forkhead box P1): ISO from ClinVar PMID:25741868
- Hace1 (HECT domain and ankyrin repeat containing, E3 ubiquitin protein ligase 1): ISO from ClinVar PMID:25741868
- Hivep2 (HIVEP zinc finger 2): ISO from ClinVar PMID:28492532
- Inpp5k (inositol polyphosphate-5-phosphatase K): ISO from ClinVar PMID:25741868
- Itpr1 (inositol 1,4,5-trisphosphate receptor, type 1): ISO from ClinVar PMID:10664581
- Kat6a (lysine acetyltransferase 6A): ISO from ClinVar PMID:25741868
- Kcna1 (potassium voltage-gated channel subfamily A member 1): ISO from ClinVar PMID:23349320
- Kdm5b (lysine demethylase 5B): ISO from ClinVar PMID:25741868
- Kmt2c (lysine methyltransferase 2C): ISO from ClinVar PMID:25741868
- Krit1 (KRIT1, ankyrin repeat containing): ISO from ClinVar PMID:25741868
- Magel2 (MAGE family member L2): ISO from ClinVar PMID:27195816
- Med13l (mediator complex subunit 13L): ISO from ClinVar PMID:25741868
- Nalcn (sodium leak channel, non-selective): ISO from ClinVar PMID:30167850
- Ophn1 (oligophrenin 1): ISO from ClinVar PMID:25741868
- Osgep (O-sialoglycoprotein endopeptidase): ISO from ClinVar PMID:25741868
- Pak3 (p21 (RAC1) activated kinase 3): ISO from ClinVar PMID:25741868
- Pax3 (paired box 3): ISO from ClinVar PMID:25741868
- Pdha1 (pyruvate dehydrogenase E1 subunit alpha 1): ISO from ClinVar PMID:10679936
- Piezo2 (piezo-type mechanosensitive ion channel component 2): ISO from ClinVar PMID:24726473
- Pigq (phosphatidylinositol glycan anchor biosynthesis, class Q): ISO from ClinVar PMID:16199547
- Pik3ca (phosphatidylinositol-4,5-bisphosphate 3-kinase, catalytic subunit alpha): ISO from ClinVar PMID:22729224
- Pmp22 (peripheral myelin protein 22): ISO from ClinVar PMID:10399754
- Pogz (pogo transposable element derived with ZNF domain): ISO from ClinVar PMID:25741868
- Polr3b (RNA polymerase III subunit B): ISO from ClinVar PMID:25741868
- Ppm1d (protein phosphatase, Mg2+/Mn2+ dependent, 1D): ISO from ClinVar PMID:25741868
- Ppp2r5d (protein phosphatase 2, regulatory subunit B', delta): ISO from ClinVar PMID:25741868
- Ptpn11 (protein tyrosine phosphatase, non-receptor type 11): ISO from ClinVar PMID:11992261
- Pycr1 (pyrroline-5-carboxylate reductase 1): ISO from ClinVar PMID:19648921
- Rnaseh2b (ribonuclease H2, subunit B): ISO from ClinVar PMID:16845400
- Ryr1 (ryanodine receptor 1): ISO from ClinVar PMID:16199547
- Scn2a (sodium voltage-gated channel alpha subunit 2): ISO from ClinVar PMID:23934111
- Scn4a (sodium voltage-gated channel alpha subunit 4): ISO from ClinVar PMID:28492532
- Setd5 (SET domain containing 5): ISO from ClinVar PMID:25741868
- Shank2 (SH3 and multiple ankyrin repeat domains 2): ISO from ClinVar PMID:25741868
- Sim1 (SIM bHLH transcription factor 1): ISO from ClinVar PMID:25741868
- Ski (Ski proto-oncogene): ISO from ClinVar PMID:23023332
- Slc25a4 (solute carrier family 25 member 4): ISO from ClinVar PMID:25741868
- Slc2a1 (solute carrier family 2 member 1): ISO from ClinVar PMID:25741868
- Slc6a1 (solute carrier family 6 member 1): ISO from ClinVar PMID:25741868
- Slitrk4 (SLIT and NTRK-like family, member 4): ISO from ClinVar PMID:25741868
- Smarca5 (SNF2 related chromatin remodeling ATPase 5): ISO from ClinVar PMID:25741868
- Stxbp1 (syntaxin binding protein 1): ISO from ClinVar PMID:20887364
- Tbck (TBC1 domain containing kinase): ISO from ClinVar PMID:16199547
- Tcf20 (transcription factor 20): ISO from ClinVar PMID:25741868
- Thoc6 (THO complex subunit 6): ISO from ClinVar PMID:25741868
- Ush2a (usherin): ISO from ClinVar PMID:10729113
- Vps13b (vacuolar protein sorting 13 homolog B): ISO from ClinVar PMID:15141358
- Wac (WW domain containing adaptor with coiled-coil): ISO from ClinVar PMID:25741868
- Wbp11 (WW domain binding protein 11): ISO from ClinVar PMID:25741868
- Zbtb10 (zinc finger and BTB domain containing 10): ISO from ClinVar PMID:25741868
- Zfp532 (zinc finger protein 532): ISO from ClinVar PMID:25741868

Genes annotated directly: ISO from ClinVar (34):
- Adnp (activity-dependent neuroprotector homeobox)
- Ankrd11 (ankyrin repeat domain 11)
- Arid1b (AT-rich interaction domain 1B)
- Ash1l (ASH1 like histone lysine methyltransferase)
- Cic (capicua transcriptional repressor)
- Csnk2b (casein kinase 2 beta)
- Dnmt3a (DNA methyltransferase 3 alpha)
- Fbn2 (fibrillin 2)
- Gdi1 (GDP dissociation inhibitor 1)
- Ints1 (integrator complex subunit 1)
- Jarid2 (jumonji and AT-rich interaction domain containing 2)
- Kars1 (lysyl-tRNA synthetase 1)
- Kcnk9 (potassium two pore domain channel subfamily K member 9)
- Kdm5c (lysine demethylase 5C)
- Kmt2a (lysine methyltransferase 2A)
- Kmt2e (lysine methyltransferase 2E)
- Lztr1 (leucine zipper like post translational regulator 1)
- Mbd5 (methyl-CpG binding domain protein 5)
- Naa15 (N(alpha)-acetyltransferase 15, NatA auxiliary subunit)
- Nsd1 (nuclear receptor binding SET domain protein 1)
- Pax5 (paired box 5)
- Pibf1 (progesterone immunomodulatory binding factor 1)
- Puf60 (poly-U binding splicing factor 60)
- Rac1 (Rac family small GTPase 1)
- Rpl10 (ribosomal protein L10)
- Smad6 (SMAD family member 6)
- Smarce1 (SWI/SNF related BAF chromatin remodeling complex subunit E1)
- Snrnp200 (small nuclear ribonucleoprotein U5 subunit 200)
- Son (SON DNA and RNA binding protein)
- Spred1 (sprouty-related, EVH1 domain containing 1)
- Tcf4 (transcription factor 4)
- Tubb5 (tubulin, beta 5 class I)
- Zbtb20 (zinc finger and BTB domain containing 20)
- Zeb2 (zinc finger E-box binding homeobox 2)

Disease: Plagiocephaly
The condition characterized by uneven or irregular shape of the head often in parallelogram shape with a flat spot on the back or one side of the head. It can either result from the premature CRANIAL SUTURE closure (CRANIOSYNOSTOSIS) or from external forces (NONSYNOSTOTIC PLAGIOCEPHALY).
Identifier: DOID:9009021
Synonyms: Plagiocephalies
Parent terms: is a Craniofacial Abnormalities
Child terms with annotated genes: Plagiocephaly, Nonsynostotic (1)
